# temsirolimus

Organism: Homo sapiens
Source: Harmonizome dataset CTD Gene-Chemical Interactions
Set type: chemical
Association: gene-chemical associations by manual literature curation
Measurement: association by literature curation

Genes (15):
- ABCB11 (ATP binding cassette subfamily B member 11)
- AKT1 (AKT serine/threonine kinase 1)
- CASP3 (caspase 3)
- CCND1 (cyclin D1)
- CDKN1A (cyclin dependent kinase inhibitor 1A)
- CXCL8 (C-X-C motif chemokine ligand 8)
- EIF4EBP1 (eukaryotic translation initiation factor 4E binding protein 1)
- ESR1 (estrogen receptor 1)
- IL6 (interleukin 6)
- MTOR (mechanistic target of rapamycin kinase)
- RB1 (RB transcriptional corepressor 1)
- RPS6 (ribosomal protein S6)
- RPS6KB1 (ribosomal protein S6 kinase B1)
- TSC2 (TSC complex subunit 2)
- VEGFA (vascular endothelial growth factor A)

Link: http://ctdbase.org/detail.go?type=chem&acc=C401859
